negative regulation of fibroblast growth factor receptor signaling pathway involved in neural plate anterior/posterior pattern formation (GO:2000314)
Mus musculus, miEAA, GO Annotations indirect mature

microRNAs (1):
mmu-miR-466f-3p
